# follicular thyroid carcinoma

Organism: Homo sapiens
Source: Harmonizome dataset DISEASES Text-mining Gene-Disease Association Evidence Scores
Set type: disease
Association: gene-disease associations from automated text-mining of biomedical literature
Measurement: association by text-mining

A thyroid carcinoma that has_material_basis_in follicular cells. (Human Disease Ontology, DOID_3962)

Genes (208):
RET, CALCA, TG, SST, PAX8, LGALS3, CHGA, CALCB, NKX2-1, SSTR2, MEN1, POMC, SMUG1, GFRA1, ENO2, THRB, SSTR5, GDNF, PSPN, GRP, GAST, KRT19, TP53, SLC5A5, HRAS,
PTH, TSHR, SYP, SSTR1, TFF3, NIBAN1, CITED1, SDHB, STT3A, GPR52, SDHD, CEACAM4, PPARG, PTEN, NRTN, SDHC, COXFA4L2, NTS, MIR183, CDH1, HNRNPA3, SLC16A5, DIO1, CHST14, ADAT2,
ZNF22, GFRA3, ARTN, SSTR3, PTCH1, CCKBR, TNS1, AKT1, LYPD1, ARG2, CCND1, TXNRD2, SYT5, GOLGA3, CCK, CSNK1G2, NOCT, MT1X, TM7SF2, CDKN1B, TIMM17A, NTRK1, DIO2, CRH, SLC25A32,
SSTR4, HPGD, S100A11, TPCN1, ADAP1, PAM16, ZNF135, GCG, MIR197, PAM, SLC16A6, CHGB, KRAS, TERT, SPATA19, SMS, GFRA2, RPIA, TIMM44, SCEL, TRIM2, RASSF7, OGFR, RASSF8, ZFP36L2,
PPM1E, COX4I2, MIR10A, CEACAM7, PCSK2, NF1, MLNR, GABRR1, NRAS, MIR346, MIR222, TAC1, PCNA, QPRT, UBN1, EGFR, PRKAR1B, PTER, SLC2A3, RPS6KB1, SCG2, CASR, KRT20, TCIM, RNF11,
MIR221, ELF3, INTU, MTOR, FGF2, FCGBP, TP53INP1, COPS5, BRAF, TUBA1B, MMP2, VEGFC, HOXC4, HNRNPF, KDR, HOXD4, KRT7, TPO, DNAJC6, ESR2, CDC25B, SDHAF2, NOP53, PSME3, C1QBP,
LCK, ESR1, ZHX2, OPTC, MADD, CASP3, ITGAV, IAPP, CALCR, CT45A1, PGLS, TBX4, VIP, PTGS2, NR2F6, XPO5, ALLC, ERC1, MRO, NR4A1, SLC26A4, SLC2A1, SERPINB9, PLAU, RAP2A,
FN1, CCDC6, CLDN10, PTTG1, FLT1, AKAP9, FUT4, GNPDA1, NGF, CDK5R1, CTSB, RAB23, FRS2, YARS1, CSF1, GART, GAB1, FMN2, CDC73, DKK4, ASCL1, IKBKB, UCN3, BMF, TFF1,
CX3CL1, ANOS1, MAPK9, RAMP3, ADRA1B, GRB2, GAGE1, IL2
